Organism: Homo sapiens
Source: miEAA, NPInter mature

microRNAs (20):
- hsa-miR-129-2-3p
- hsa-miR-129-5p
- hsa-miR-136-3p
- hsa-miR-145-3p
- hsa-miR-186-3p
- hsa-miR-200b-5p
- hsa-miR-200c-3p
- hsa-miR-3184-3p
- hsa-miR-326
- hsa-miR-330-3p
- hsa-miR-331-3p
- hsa-miR-423-5p
- hsa-miR-429
- hsa-miR-485-3p
- hsa-miR-488-3p
- hsa-miR-6884-5p
- hsa-miR-7-2-3p
- hsa-miR-760
- hsa-miR-769-3p
- hsa-miR-9-5p

microRNA set: MFSD12
